# thalamus

Organism: Danio rerio
Source: FishEnrichr library Anatomy GeneRIF
Set type: genes linked to the term through PubMed papers that mention both

Genes (21):
- anos1b (anosmin 1b)
- tcf7l2 (transcription factor 7 like 2)
- pcdh19 (protocadherin 19)
- klf6a (KLF transcription factor 6a)
- pax6a (paired box 6a)
- kiss2 (kisspeptin 2)
- lhx5 (LIM homeobox 5)
- fez1 (fasciculation and elongation protein zeta 1 (zygin I))
- galr2b (galanin receptor 2b)
- otx2b (orthodenticle homeobox 2b)
- irx1b (iroquois homeobox 1b)
- otx2a (orthodenticle homeobox 2a)
- mib1 (MIB E3 ubiquitin protein ligase 1)
- klf7a (KLF transcription factor 7a)
- kiss1ra (KISS1 receptor a)
- arnt2 (aryl hydrocarbon receptor nuclear translocator 2)
- shha (sonic hedgehog signaling molecule a)
- wnt3 (wingless-type MMTV integration site family, member 3)
- kiss1 (KiSS-1 metastasis suppressor)
- pdzrn3a (PDZ domain containing RING finger 3a)
- anos1a (anosmin 1a)
